Organism: Homo sapiens
Source: Human Protein Atlas

Genes (618):
ABCB8, ANO1, ANO2, ANO6, ASIC1, ASIC2, ASIC3, ASIC4, ASIC5, ATOX1, ATP12A, ATP1A1, ATP1A2, ATP1A3, ATP1A4, ATP1B1, ATP1B2, ATP1B3, ATP2A1, ATP2A2, ATP2A3, ATP2B1, ATP2B2, ATP2B3, ATP2B4,
ATP2C1, ATP2C2, ATP4A, ATP4B, ATP5F1A, ATP5F1B, ATP5F1C, ATP5F1D, ATP5F1E, ATP5MC1, ATP5MC2, ATP5MC3, ATP5ME, ATP5MF, ATP5MG, ATP5MGL, ATP5PB, ATP5PD, ATP5PF, ATP5PO, ATP6AP1, ATP6V0A1, ATP6V0A2, ATP6V0A4, ATP6V0B,
ATP6V0C, ATP6V0D1, ATP6V0D2, ATP6V0E1, ATP6V0E2, ATP6V1A, ATP6V1B1, ATP6V1B2, ATP6V1C1, ATP6V1C2, ATP6V1D, ATP6V1E1, ATP6V1E2, ATP6V1F, ATP6V1G1, ATP6V1G2, ATP6V1G3, ATP6V1H, ATP7A, ATP7B, BEST1, BEST2, BEST3, BEST4, BSPRY,
CACHD1, CACNA1A, CACNA1B, CACNA1C, CACNA1D, CACNA1E, CACNA1F, CACNA1G, CACNA1H, CACNA1I, CACNA1S, CACNA2D1, CACNA2D2, CACNA2D3, CACNA2D4, CACNB1, CACNB2, CACNB3, CACNB4, CACNG1, CACNG2, CACNG3, CACNG4, CACNG6, CACNG7,
CACNG8, CALHM1, CALHM2, CALHM3, CALHM4, CALHM5, CALHM6, CATSPER1, CATSPER2, CATSPER3, CATSPER4, CBLIF, CCDC51, CFTR, CHRNA1, CHRNA10, CHRNA2, CHRNA3, CHRNA4, CHRNA5, CHRNA6, CHRNA7, CHRNA9, CHRNB1, CHRNB2,
CHRNB3, CHRNB4, CHRND, CHRNE, CHRNG, CLCA1, CLCA2, CLCC1, CLCN1, CLCN2, CLCN3, CLCN4, CLCN5, CLCN6, CLCN7, CLCNKA, CLCNKB, CLDN10, CLDN15, CLDN16, CLDN17, CLDN4, CLIC1, CLIC2, CLIC3,
CLIC4, CLIC5, CLIC6, CNGA1, CNGA2, CNGA3, CNGA4, CNGB1, CNGB3, CNNM1, CNNM2, CNNM3, CNNM4, COMMD3, COMMD9, CRACR2A, CYBB, DMAC2L, EFHB, FXN, FXYD1, FXYD2, FXYD3, FXYD4, FXYD5,
FXYD6, FXYD7, GABRA1, GABRA2, GABRA3, GABRA4, GABRA5, GABRA6, GABRB1, GABRB2, GABRB3, GABRD, GABRE, GABRG1, GABRG2, GABRG3, GABRP, GABRQ, GABRR1, GABRR2, GABRR3, GLRA1, GLRA2, GLRA3, GLRB,
GPHRA, GPHRB, GRIA1, GRIA2, GRIA3, GRIA4, GRID1, GRID2, GRIK1, GRIK2, GRIK3, GRIK4, GRIK5, GRIN1, GRIN2A, GRIN2B, GRIN2C, GRIN2D, GRIN3A, GRIN3B, HCN1, HCN2, HCN3, HCN4, HEPH,
HEPHL1, HFE, HTR3A, HTR3B, HTR3C, HTR3D, HTR3E, HVCN1, ITPR1, ITPR2, ITPR3, KCNA1, KCNA10, KCNA2, KCNA3, KCNA4, KCNA5, KCNA6, KCNA7, KCNAB1, KCNAB2, KCNAB3, KCNB1, KCNB2, KCNC1,
KCNC2, KCNC3, KCNC4, KCND1, KCND2, KCND3, KCNE1, KCNE2, KCNE3, KCNE4, KCNF1, KCNG1, KCNG2, KCNG3, KCNG4, KCNH1, KCNH2, KCNH3, KCNH4, KCNH5, KCNH6, KCNH7, KCNH8, KCNIP1, KCNIP2,
KCNIP3, KCNIP4, KCNJ1, KCNJ10, KCNJ11, KCNJ12, KCNJ13, KCNJ14, KCNJ15, KCNJ16, KCNJ18, KCNJ2, KCNJ3, KCNJ4, KCNJ5, KCNJ6, KCNJ8, KCNJ9, KCNK1, KCNK10, KCNK12, KCNK13, KCNK15, KCNK16, KCNK17,
KCNK18, KCNK2, KCNK3, KCNK4, KCNK5, KCNK6, KCNK7, KCNK9, KCNMA1, KCNMB1, KCNMB2, KCNMB3, KCNMB4, KCNN1, KCNN2, KCNN3, KCNN4, KCNQ1, KCNQ2, KCNQ3, KCNQ4, KCNQ5, KCNS1, KCNS2, KCNS3,
KCNT1, KCNT2, KCNU1, KCNV1, KCNV2, LASP1, LCN2, LETM1, LHFPL5, LRRC26, LRRC38, LRRC52, LRRC55, LRRC8A, LRRC8B, LRRC8C, LRRC8D, LRRC8E, LTF, MCOLN1, MCOLN2, MCOLN3, MCU, MCUB, MCUR1,
MELTF, MFSD8, MICU1, MRS2, MT-ATP6, MT-ATP8, NALCN, NIPA1, NIPA2, NIPAL1, NIPAL4, NOX5, ORAI1, ORAI2, ORAI3, OTOP1, OTOP2, P2RX1, P2RX2, P2RX3, P2RX4, P2RX5, P2RX6, P2RX7, PACC1,
PANX1, PANX2, PANX3, PIEZO1, PIEZO2, PKD1L1, PKD1L2, PKD1L3, PKD2, PKD2L1, PKD2L2, RACGAP1, RNASEK, RYR1, RYR2, RYR3, SARAF, SCARA5, SCN10A, SCN11A, SCN1A, SCN1B, SCN2A, SCN2B, SCN3A,
SCN3B, SCN4A, SCN4B, SCN5A, SCN8A, SCN9A, SCNN1A, SCNN1B, SCNN1D, SCNN1G, SELENOK, SLC10A1, SLC10A2, SLC10A4, SLC10A5, SLC10A6, SLC10A7, SLC11A1, SLC11A2, SLC12A1, SLC12A2, SLC12A3, SLC12A4, SLC12A5, SLC12A6,
SLC12A7, SLC12A8, SLC13A1, SLC13A2, SLC13A3, SLC13A4, SLC13A5, SLC17A1, SLC17A2, SLC17A3, SLC17A4, SLC17A6, SLC17A7, SLC17A8, SLC20A2, SLC22A1, SLC22A11, SLC22A12, SLC22A15, SLC22A16, SLC22A17, SLC22A2, SLC22A23, SLC22A24, SLC22A3,
SLC22A31, SLC22A4, SLC22A5, SLC22A7, SLC22A8, SLC23A1, SLC23A2, SLC24A1, SLC24A2, SLC24A3, SLC24A4, SLC24A5, SLC25A28, SLC25A37, SLC26A1, SLC26A11, SLC26A6, SLC26A7, SLC26A8, SLC30A1, SLC30A10, SLC30A2, SLC30A3, SLC30A4, SLC30A5,
SLC30A6, SLC30A7, SLC30A8, SLC30A9, SLC31A1, SLC31A2, SLC34A1, SLC34A2, SLC34A3, SLC38A1, SLC38A11, SLC38A2, SLC38A3, SLC38A4, SLC38A7, SLC39A1, SLC39A10, SLC39A11, SLC39A12, SLC39A13, SLC39A14, SLC39A2, SLC39A3, SLC39A4, SLC39A5,
SLC39A6, SLC39A7, SLC39A8, SLC39A9, SLC40A1, SLC41A1, SLC41A2, SLC41A3, SLC4A1, SLC4A10, SLC4A11, SLC4A2, SLC4A3, SLC4A4, SLC4A5, SLC4A7, SLC4A8, SLC4A9, SLC5A1, SLC5A10, SLC5A11, SLC5A12, SLC5A2, SLC5A3, SLC5A4,
SLC5A5, SLC5A6, SLC5A7, SLC5A8, SLC5A9, SLC60A2, SLC61A1, SLC6A15, SLC6A17, SLC6A8, SLC8A1, SLC8A2, SLC8A3, SLC8B1, SLC9A1, SLC9A2, SLC9A3, SLC9A4, SLC9A5, SLC9A6, SLC9A7, SLC9A8, SLC9A9, SLC9B1, SLC9B2,
SLC9C1, SLC9C2, SLC9D1, SLCO1A2, SLCO1B1, SLCO1B3, SLCO1C1, SLCO2B1, SLCO3A1, SLCO4A1, SLCO4C1, SMDT1, SPESP1-NOX5, STEAP2, STEAP3, STEAP4, STIM1, STIM2, STING1, TCIRG1, TCN1, TCN2, TF, TMC1, TMC2,
TMCO1, TMEM109, TMEM175, TMEM37, TMEM38A, TMEM38B, TMEM63A, TMEM63B, TMEM63C, TMEM94, TOMM40, TOMM40L, TPCN1, TPCN2, TRPA1, TRPC1, TRPC3, TRPC4, TRPC5, TRPC6, TRPC7, TRPM1, TRPM2, TRPM3, TRPM4,
TRPM5, TRPM6, TRPM7, TRPM8, TRPV1, TRPV2, TRPV3, TRPV4, TRPV5, TRPV6, TTYH1, TTYH2, TTYH3, UCP1, VDAC1, VDAC2, VDAC3, ZACN

Gene class: Ion transport
